abnormality of the integument
Homo sapiens, Harmonizome dataset GWASdb SNP-Phenotype Associations

An abnormality of the integument, which consists of the skin and the superficial fascia. (Human Phenotype Ontology, HP_0001574)

Link: http://jjwanglab.org/gwasdb/gwasdb2/gwasdb2/go_trait/HP:0001574
Set type: phenotype
Association: gene-phenotype associations by manual GWAS curation
Measurement: genetic association by data aggregation from genome-wide association and other genetic association studies

Genes (461):
MC1R, HERC2, IRF4, FANCA, APOE, AFG3L1P, OCA2, CDK10, DPEP1, ZNF276, SPATA33, SPIRE2, CHMP1A, PRDM7, HLA-C, AR, ANKRD11, TYR, DBNDD1, TNXB, EDA2R, SLC44A4, CPNE7, TOMM40, SPG7,
TSBP1, CTXN2, TCHH, NOTCH4, SPATA2L, HBB, TPCN2, CCHCR1, DRC4, TRIM15, C2, MUC22, OPHN1, IL13, BTNL2, CENPBD1P, SLC24A4, HEPH, ZNF778, LPA, SLC45A2, RNF5, HCP5, MUCL3, IL12B,
TNF, IL2RA, LDLR, ZNF365, ABHD16A, DDX39B, DUT, LST1, CSMD1, EIF6, DEF8, PSORS1C1, GLB1, TRAF3IP2, TP53, RYR2, REV3L, LPP, SLC12A1, HCG22, HLA-DOB, EXOC2, SLC24A5, TRIM31, ATXN2,
KCNH7, LOC285626, MUC21, C1QTNF6, NTM, DNAH11, RNASET2, POU5F1, OR51F1, CDK5RAP1, RAD50, RERE, TRIM40, IKZF4, OPCML, SHC4, OR51B5, DDR1, TCF19, RPGRIP1L, NEDD4, LRFN2, HDAC9, MCCD1, ABO,
PADI6, CLPTM1L, ATP6V1G2-DDX39B, UBASH3A, TNFAIP3, TUBB3, KIRREL3, GJB2, CDH13, CAST, HCG9, TYK2, NOS2, CIROZ, WWOX, HLA-DQA1, ZNF816-ZNF321P, ATP2B4, CCDST, CEP152, AGPAT1, BNC2, EGFL8, SPPL2C, MBNL2,
ST3GAL1, MAML2, TCF25, UBE2E2, ATP8B4, THRB, FBXL19, MTHFD1L, STAT2, PHLDB2, HMGCR, SLC1A2, FNDC3A, GTF2H4, UPP2, SLC14A2, SLC16A12, PIGU, ZC3H12D, NCOA6, GRM5, ATAT1, GZMB, MAPT, SEMA6D,
PSORS1C3, SPATA2, MAPT-AS1, ABCG8, TG, PRORP, KANSL1, IL23R, BACH2, PLA2G6, RTEL1, SNORD48, CASP7, KIF3A, LOC100288310, TRIM26, NEU1, TMEM232, RELN, FOXP1, CRHR1, SLCO1B1, NID1, FRAS1, ACSF3,
SMOC2, TICAM1, HLA-A, THADA, MTAP, COL6A5, CEP350, MALRD1, PRKAG2, SLC19A1, MAP3K5, STX17, POMGNT2, ZMIZ1, ZNF804A, WNT10A, CRACR2A, NREP, SLC22A23, PKDCC, COG6, RNF114, ITK, ST8SIA5, APOLD1,
ALDH1A1, ST3GAL3, OAF, NXPH1, IMMP2L, PRDM15, ATP8B1, ANO2, TFDP1, THTPA, EPAS1, PPARGC1B, NTN4, NEK6, SH2B3, ICA1, CPVL, LGR4, POLR3G, LMO1, ITLN2, PPP3CA, MICA, IQSEC3, ZNF217,
TSHR, TSC1, DDC, NCF4, CLEC16A, APOC1, ALPK1, NR1I2, PELI1, OR51E2, MAGI2, ZNF407, BCL7C, EHMT2, ACOX1, STARD13, IMPG2, MAST2, LOC400655, UNC5C, SLC24A3, DIS3L2, PHF12, ANKRD55, PLXNA4,
THSD4, LRRN2, DCBLD1, ARHGAP31, CNNM1, ACO1, PLEKHA6, SETD1A, PRKN, PIP5K1B, FTO, CNTN4, FAM53B, TNFRSF11A, MYLK, EFCAB5, TSPAN18, TMEM273, SOX5, ILF3, CGNL1, SF3A2, LOC646890, TMEM131L, RIGI,
WHR1, TVP23A, FBN1, ZNF18, M6PR, FNDC3B, TMEM100, COL28A1, CIB4, SERPINB8, CPNE4, UBAC2, CIAPIN1, CD244, NETO1, CHST8, INSC, AFG2A, ETV6, PCBP1-AS1, ALAD, STON2, SRBD1, ACAP2, LOC440040,
STXBP6, PRKCQ, ESPNP, CFAP161, FAM91A1, TGM6, RNF103-CHMP3, DOK6, FBXO33, YPEL1, PPIL2, ELMO1, MTMR10, MEIS1, ZBTB16, MAPK6, ANKRD44, ITSN2, ACCSL, HNMT, NEDD4L, CNTNAP5, VPS13B, ORC5, IVD,
POLR2C, EPB41L4A, SEMA5B, ADAMTS6, STAC, TSHZ2, TMTC1, MS4A14, GABRB1, ITPR1, CTNND2, VWF, FBXO11, DZANK1, SCG3, TMEM215, USP34, CETP, HNRNPUL1, DLGAP1, DSC3, NCKAP5, IQSEC2, IL1R2, TSEN54,
COL4A2, SEMA3A, SGK1, DACH1, ASL, GSDMB, SLC26A6, BEND6, MAEL, LOC152225, CLYBL, LGALS14, ARVCF, CASP6, OR13D1, GALNT18, ZHX2, PALS2, BSND, PAPSS2, SHLD2, SLC17A8, MOB3B, CHST11, PLXNC1,
PRH1-PRR4, GABRG3, CDH19, NPSR1, CRLS1, SORCS1, COL6A2, BAG3, LRP1B, LRRTM4, HS3ST4, DOCK4, ETV7, ZNF605, LOC648987, PRR5L, TRPC4AP, GAK, ZNF329, DNAJC6, DPF3, RAD52, HIVEP3, GTF2A1, LINC01194,
ZNF677, AKAP13, ABCC2, MPDZ, GHSR, CPEB2, LOC400927, FA2H, LINC01587, CEP72, GRXCR1, MRPL4, UBE2L3, TCF4, GSDME, DIPK1C, DCLK1, TTLL5, ZC3H12C, CDH4, GSDMA, TMEM51-AS1, FUT2, CFAP77, SLC20A2,
PEMT, ERBB4, SOS2, RFTN1, B3GALT5, DEPTOR, NCS1, BHMT2, PEX5, PLCXD2, NCAM2, GGT7, NTRK2, CSF1R, NFKBIA, CSN3, IFIH1, POLR1HASP, DDAH1, LCN1, SMAD2, IGSF21, CUX2, KIF24, ERAP1,
YEATS2, PTGER3, UBR7, CHRNA2, CREB3L2, PVR, IPCEF1, ERAP2, BCL2, DNMT1, ADAMTSL1
